Organism: Arabidopsis thaliana
Source: AGRIS AtRegNet

Confirmed direct targets, PMID 25533953 (1):
- MYB83 (myb domain protein 83)

Transcription factor: ARF8 (AT5G37020)
